Organism: Caenorhabditis elegans
Source: WormBase anatomy annotations
Further genes annotated only to more specific terms: 807

Genes expressed here (17):
- smf-1 (NRAMP-like transporter smf-1): WBPaper00035259 | enriched, WBPaper00037950
- ceh-43 (Homeobox domain-containing protein;Homeobox protein ceh-43): WBPaper00042519 | enriched, WBPaper00037950
- hpo-9 (BTB/POZ domain-containing protein 9): WBPaper00062627
- rnt-1 (Runt-related transcription factor rnt-1): WBPaper00056732
- trp-4 (Ion transport domain-containing protein): WBPaper00027194 | enriched, WBPaper00037950
- cat-1 (Major facilitator superfamily (MFS) profile domain-containing protein): WBPaper00005354 | enriched, WBPaper00037950
- bas-1 (Aromatic-L-amino-acid decarboxylase): WBPaper00044984 | enriched, WBPaper00037950
- asic-1 (Degenerin-like protein asic-1): WBPaper00032385; WBPaper00045291 | enriched, WBPaper00037950
- ceh-40 (Homeobox protein ceh-40): partial, WBPaper00042519
- cat-2 (Biopterin-dependent aromatic amino acid hydroxylase family profile domain-containing protein;Tyrosine 3-monooxygenase): WBPaper00054666 | enriched, WBPaper00037950
- dat-1 (Sodium-dependent dopamine transporter): WBPaper00024866; WBPaper00041219; WBPaper00054666 | enriched, WBPaper00037950
- glit-1 (Neuroligin-like protein glit-1): WBPaper00053621
- smf-2 (NRAMP-like transporter smf-2): WBPaper00035259 | enriched, WBPaper00037950
- skn-1 (BZIP domain-containing protein;Protein skinhead-1): WBPaper00037612
- qdpr-1 (Dihydropteridine reductase): WBPaper00046585 | enriched, WBPaper00037950
- ast-1 (Transcription factor ast-1): WBPaper00032994; WBPaper00042519 | enriched, WBPaper00037950
- cat-4 (GTP cyclohydrolase 1): WBPaper00005354; WBPaper00046585 | enriched, WBPaper00037950

Genes expressed here: enriched, WBPaper00037950 (1530):
ogt-1, pas-1, ZK632.4, Y113G7A.16, uri-1, Y15E3A.5, R07G3.8, C54F6.15, Y51A2A.12, gasr-8, nlp-14, tmem-218, F08G5.3, F28B4.4, D2023.3, F26F12.5, nlp-4, dyf-19, C17H12.10, twk-7, ccpp-1, rpm-1, C03H5.6, dmd-10, npr-11,
pisy-1, frpr-5, ZK1128.7, syg-1, R102.7, Y37A1A.3, R13H4.7, ampd-1, R10D12.1, B0207.10, rab-35, glc-4, H06I04.3, Y41G9A.10, hil-1, frm-4, cnc-2, pha-1, T04C12.7, Y37H2C.1, col-137, T02E9.5, T19D12.6, ptr-23, T10G3.8,
pafo-1, ldb-1, nssp-66, marc-4, mrpl-53, slc-36.5, lron-3, C50F4.16, aap-1, srfb-1, zfh-2, T23G7.3, T28F4.4, M28.8, aqp-2, cdr-3, pup-2, nekl-3, C29F7.1, ant-1.2, prhg-1, C16E9.2, F35E12.4, R13H4.5, col-8,
cfap-20, scl-12, C54F6.5, nipi-3, R12B2.8, sro-1, C56A3.8, ZK1307.7, F20A1.6, gst-11, C54D10.9, cat-6, cab-1, marc-5, dyf-1, flp-6, Y97E10AL.1, F54C9.7, Y6E2A.7, pak-1, sue-1, C15C8.7, dct-1, C03H5.4, tag-120,
npr-37, nhr-62, C09B8.8, mboa-2, ZC581.9, Y50C1A.2, tmem-132, gpx-5, dyf-2, Y57G11C.46, tsp-1, ttr-31, F53A9.1, nhr-104, sri-45, nssp-83, dhs-12, cutl-15, ttr-34, nhr-57, F36H5.4, madf-4, flp-26, ZC239.14, Y37E11B.1,
unc-13, klu-1, akt-2, mapk-15, R11G1.7, nssp-34, rsd-3, nlp-47, tbx-2, pnc-1, T26E3.10, D1054.5, glb-25, nlp-10, C52B9.8, met-1, tmem-184, T22B7.4, ZK669.3, nhx-4, hic-1, hap-1, dmsr-3, nas-10, D1044.1,
cyp-34A2, zyx-1, C09G1.4, hot-9, Y37F4.7, nlp-41, rab-11.2, mef-2, ZK1067.4, H18N23.2, C13G3.1, B0024.4, catp-2, fipr-25, nhr-3, Y97E10C.1, C11E4.8, T16H12.9, mca-2, nhr-88, C46H11.10, C31H5.4, D2007.1, tyr-5, B0507.8,
mks-1, flp-5, ace-1, ins-35, ZC449.4, ule-5, C54F6.12, F28H7.8, C54H2.4, W03G11.4, cpna-5, C08G5.7, far-3, sphr-1, yop-1, AH9.6, C44B7.5, D1054.10, twnk-1, aex-6, cdkl-1, rsr-2, ttll-4, nssp-28, C39D10.11,
Y37D8A.16, meg-2, C35E7.2, R166.3, F46G11.4, dnj-11, F15H10.10, mtre-1, rgs-1, B0198.2, F38B2.2, bath-10, R05D7.3, hsp-16.21, fbxa-75, pqn-68, mfb-1, R12G8.1, R07B1.11, EGAP1.1, stg-2, gbb-2, C02F5.3, F53A2.1, K11H12.10,
K04C2.7, xbx-1, flp-33, F10E9.12, clip-1, F15G9.1, nhr-256, gphr-2, skr-9, nssp-65, npr-42, cnc-6, ttr-25, ule-4, F13E6.2, cnc-5, C05A9.2, lro-1, K02C4.2, cpi-1, Y57G7A.11, unc-9, frpr-8, ZK721.4, lhpp-1,
nhr-180, ZK909.6, T21D12.12, F22E5.6, nssp-70, pdf-2, tbb-6, bcl-7, cnnm-3, ZK813.3, suex-1, tag-89, fbxa-221, dmd-7, glam-3, nhr-110, lmtr-3, nssp-63, C35D10.12, lgc-58, R11G1.1, kcnl-2, wdr-5.2, K11D12.13, R07G3.7,
F48A9.2, memo-1, K05B2.2, osm-5, basl-1, F42A9.8, stha-3, cal-4, C38D9.2, pacs-1, R31.2, exh-1, clec-146, snt-6, peli-1, T27A1.3, B0034.7, T24C2.5, ilcr-1, tom-1, F01E11.3, rbmx-2, F59C12.4, F57G8.7, E04D5.4,
swt-6, T26C12.2, nspf-3, T14B4.8, twk-17, lgc-53, K08F4.12, ntl-3, F09E5.7, scrm-3, C27A2.8, C52E2.2, C49A1.10, M01A8.1, T22F3.2, C02G6.1, nssp-52, akt-1, T19D7.5, C09G9.5, F09E10.1, egl-21, elt-4, tir-1, far-7,
cil-7, C08G9.1, nas-5, ets-10, pals-19, daf-16, B0207.2, Y18D10A.23, T11B7.2, icap-1, F44F1.6, K11D12.8, cyn-6, lin-39, Y71A12B.11, xpo-1, ilys-3, tyr-3, F45H10.2, his-72, nlp-68, F09E10.7, sax-1, C16E9.1, nphp-4,
F35F10.7, glod-4, Y44A6C.1, F21H12.2, ncx-4, ZC412.10, egl-13, msa-1, rars-2, marb-1, C18A11.1, moc-2, tsct-1, bbs-8, Y53H1B.4, die-1, ZC443.3, F42H10.6, sng-1, nuaf-1, vab-8, ins-20, pssy-1, gst-41, lgc-38,
C05C8.1, djr-1.2, nlp-80, C23H4.6, ttr-19, C49G7.10, F23F1.2, glb-4, nlp-49, F36G9.7, C34C6.3, pfd-4, pals-29, ncs-7, fox-1, C33A12.4, che-11, cepr-104.2, arrd-17, ugt-4, F57B1.5, R08E5.4, fbxa-6, C06E7.2, gar-3,
pals-26, pcf-11, C05D9.9, C29G2.6, ins-17, ttr-7, sdz-24, elpc-4, tag-267, tpan-1, C09E7.10, srx-95, osm-12, pals-2, R11H6.2, C44B11.6, ncs-6, nssp-44, K02A6.3, ttr-30, paic-1, F28E10.1, C40H5.2, ssup-72, sri-46,
C09E9.1, T06F4.1, vav-1, chil-2, pept-2, rplp-1, F35H12.1, acr-20, T14B1.1, Y57G11B.5, Y102A11A.9, twk-2, sid-5, ZK593.2, lntl-1, dhs-17, F48G7.4, nssp-73, R04D3.3, C16C4.1, pnk-1, D2007.2, nrsn-1, C34D10.1, gpx-2,
Y55F3AM.9, gst-3, ifta-1, lmtr-2, F21C10.3, slc-17.7, C51E3.6, hda-5, droe-8, nssp-2, F27D4.6, flcn-1, dpsm-1, W05B10.4, zip-10, K11G9.5, F58A3.4, ttr-37, add-2, F14D7.12, nfki-1, chpf-2, C04E6.7, H35B03.1, dom-3,
ZK121.2, spp-31, W02B3.3, tads-1, nssp-57, R13D11.10, egl-43, F19C6.3, rcd-1, C35A5.6, C13A2.12, fbxa-222, arl-13, Y9C2UA.1, sod-3, R07E5.17, clhm-1, F49E12.8, mvb-12, lsm-6, DH11.5, unc-10, nhj-1, T26A8.3, F20E11.17,
rps-5, cla-1, nssp-35, C10A4.3, zchc-1A, mksr-2, F56A11.5, mfsd-6, arrd-23, glc-3, ZK154.6, unc-132, H10D18.5, sek-3, Y71H2B.4, rab-28, cyp-13B1, glb-13, Y4C6B.7, snet-1, sir-2.3, cpx-1, B0310.2, glb-11, F37B12.3,
unc-104, C16D9.6, F23C8.13, dop-3, F10E7.5, syd-1, srz-3, F59B1.10, F58B3.6, jnk-1, T07D4.5, him-8, F52E4.5, glb-27, T20B12.7, T02G5.3, F35D11.3, rabr-2, Y40C5A.4, camt-1, cri-2, Y17G7B.17, T24D5.2, hst-3.2, sta-1,
osta-1, degl-2, zmp-1, unc-1, ttr-59, spi-4, F31D4.2, F16C3.1, seb-3, D1086.8, T04G9.7, pals-31, rgs-6, C06C3.3, nlp-11, dyf-11, Y43E12A.2, K08H10.10, Y50D4A.5, ZK353.10, T03F6.4, W09C5.1, F11A5.15, bbs-9, T04F8.8,
Y105C5A.14, F35D11.1, aqp-6, ceh-89, ZC196.2, nssp-72, E02H9.9, cnb-1, itsn-1, F10G2.4, F30A10.14, rbf-1, C25F9.10, R06A10.1, C35E7.11, rhi-1, F09B9.5, mrpl-50, nekl-4, Y49F6B.12, grk-2, Y45G5AM.6, nlp-9, C09G12.5, tmbi-4,
F53C11.5, cpna-1, C35B1.4, R05D7.1, hlh-13, nssp-17, M04B2.7, F26G1.2, ctl-3, F14F3.4, B0222.5, B0507.6, fbxa-150, fbxc-21, cyts-1, tyra-3, T20G5.9, F28C1.3, K08E7.6, nlp-79, cey-2, exos-9, nssp-45, F16H6.10, F54C9.9,
spp-20, vamp-8, nhr-103, pals-14, paxt-1, gstk-2, snu-23, K01D12.8, T28A11.19, K09F5.6, pmp-4, saeg-1, btbz-2, mks-6, ZC239.16, F36D4.5, cyp-23A1, F09F7.6, ZK813.7, crb-3, Y72A10A.1, unc-103, R12B2.6, C30F12.3, T01D1.4,
C33A12.19, saeg-2, Y51A2A.4, prdh-1, apt-9, ceh-48, pdfr-1, CD4.1, nhr-67, F36A4.4, ptl-1, ZK652.8, F53B1.3, srab-14, che-13, nlp-57, lgc-41, C07A9.9, C36C5.15, chpf-1, asns-2, cut-6, flp-34, T04C9.2, T26C5.4,
E02A10.3, B0416.3, rpb-10, Y6E2A.5, unc-119, rab-3, T05E12.3, M60.4, clc-6, K04F10.2, lido-15, npr-3, T23D8.3, nlp-15, ttr-26, K10D6.4, R04F11.3, ngp-1, F38B7.3, ZK287.1, ubc-1, tsp-8, xbx-4, daf-38, Y51B9A.9,
R06C1.6, prp-40, T04C9.1, C46F11.6, flp-18, atat-2, xpg-1, T18D3.6, znf-622, svh-5, skr-19, cct-4, tag-243, glb-15, psd-1, rab-8, cyp-13A6, T23C6.4, alh-2, M110.8, pab-2, ttr-3, K08E4.2, ZK1320.11, W02A2.9,
D1086.11, R10E11.5, nssp-20, F21H7.12, C36C5.12, F55B12.10, mgl-1, nssp-41, F58F9.3, wht-2, znf-474, far-5, B0513.4, K02D10.4, F56F10.2, F57C2.4, D1086.2, ttll-5, F45H10.5, C18D4.4, ptr-12, K07C11.7, C08A9.3, pipp-4P, chil-15,
F20D1.3, F41C6.7, srlf-9, unc-63, F26F12.8, F44E2.6, nhr-178, ztf-7, nssp-82, K07E8.1, gcy-33, F22F1.3, Y54E5A.5, clec-190, amt-3, grd-4, Y116A8B.4, slc-46A, K10C8.4, T05C1.2, flp-22, C18D11.6, nhr-97, R11D1.4, flp-8,
arv-1, R05A10.1, ZK470.2, B0507.2, pals-1, nhr-92, T28C6.10, kvs-5, H03A11.2, ule-3, era-1, F08F1.3, spp-24, ifta-2, D1046.4, shw-3, acr-24, nlp-88, F54B8.4, E02H4.5, clec-228, ftn-1, K11H3.5, cca-1, set-11,
lgc-32, F09E5.11, pugs-6, D1086.6, Y46G5A.20, F56C4.4, cest-24, B0546.4, rpia-1, npr-19, rpy-1, cmk-1, B0205.14, R07E3.7, gpch-1, ostf-4, C05C12.6, F55B11.3, nhr-143, ZC317.2, txt-17, C24D10.5, cccp-1, osm-9, nssp-55,
F47G4.5, ric-19, C17G10.7, cyn-11, C35C5.9, kin-1, drn-1, D1086.9, spig-20, math-28, zig-1, nhr-69, cdh-9, osm-1, unc-41, F29A7.4, F13C5.1, fmil-1, Y37E11AL.4, sto-4, Y4C6B.2, Y60A3A.21, T10H9.8, C49C3.8, dyf-18,
sdz-14, unc-80, F02A9.1, ZK899.1, cfh-1, E04F6.9, wdr-60, K07C5.2, abts-3, T28A11.4, let-19, alr-1, sdc-2, C17H1.2, clc-11, Y43F4B.10, mau-8, H29C22.1, acy-1, Y57G11B.6, cest-30, ptr-22, D1086.5, ccch-1, ZK816.1,
C50A2.3, dop-2, T23F2.3, emre-1, iglr-3, dcar-1, soem-1, nlp-8, spp-11, F08C6.5, C08E8.10, zipt-2.3, F41E7.9, hlh-32, madf-5, R09D1.12, Y57G11B.2, sod-4, sir-2.2, del-3, cyp-33B1, gtl-2, bbs-4, ida-1, asp-17,
M03C11.1, ehs-1, F40A3.2, rol-6, tyra-2, Y49G5A.1, bbs-5, cyn-10, aakg-4, unc-14, T24D3.2, ndub-3, dhs-31, B0252.3, Y9C9A.16, egl-18, pcdr-1, frpr-7, dap-1, tag-151, acs-21, M03B6.1, tbb-4, ugt-29, T10B5.4,
R10E4.1, hot-6, C07F11.2, rgs-4, unc-79, K10C2.2, tbc-19, tmem-17, evl-14, sip-1, Y54G2A.16, fbxa-37, F48F7.5, nlp-16, arl-8, jip-1, T04F8.3, F48F7.6, T28C6.7, C53C11.2, pals-38, hot-2, olrn-1, dyf-5, F48C5.2,
F58H1.7, H01G02.1, mec-2, eri-12, atg-3, ctsa-3.2, cut-1, K04F1.9, T01C1.4, fbxa-189, nhr-158, F42C5.9, Y22D7AL.15, zmp-4, T19C3.3, C36C5.14, mec-8, C54D10.10, W09G12.9, tbce-1, math-41, unc-57, tppp-1, elo-9, laat-1,
pals-27, bmy-1, K02F2.5, T16G1.4, tag-266, srx-45, F19C7.2, K03A11.5, C25F9.11, npr-29, glb-10, Y73B6BL.27, T23F2.4, lpd-7, F15H10.9, trk-1, cdr-4, egl-46, R07C12.1, skr-16, scpl-3, msi-1, C40H1.8, B0303.7, ZC247.1,
unc-62, lin-35, F13D2.1, sto-1, R07A4.2, egl-3, che-2, F02D10.6, usp-48, Y44A6D.7, ZK355.8, F47B10.5, flp-14, agt-1, Y39H10A.1, K10C9.1, C51E3.10, dhrr-1, F16B4.2, C01G6.4, abl-1, pals-28, clc-24, C50B8.4, Y4C6B.3,
R11D1.13, nlp-7, snb-1, flp-4, R05C11.4, talp-3, F59B10.4, F42C5.3, C53D5.1, igdb-2, ZK721.3, nlp-55, nhr-28, athp-3, tiam-1, C08E8.4, skr-21, C09E7.7, egl-2, Y73B6BL.31, C18H7.1, F59E11.7, K01A2.10, ift-74, cah-2,
gcc-1, unc-38, scl-11, cav-2, ift-20, sup-1, clec-43, pab-1, shc-3, T05B11.7, ttr-32, F57G12.1, ech-8, dach-1, grl-20, rimb-1, C44H9.5, M162.5, F59F5.5, spig-3, dyrb-1, F46B3.2, T05B4.12, rund-1, nobh-1,
W01A11.7, ykt-6, ugt-63, T16A1.4, C50B8.5, R102.6, ZK899.7, his-71, Y55B1BR.6, B0457.6, asp-9, apc-11, nceh-1, phf-34, arrd-11, F32B5.7, W05H7.1, lron-15, gon-4, T12B3.3, ugt-66, ift-81, metl-18, pkc-1, C04A11.2,
C04F12.8, F45E1.2, bbs-1, R03G5.6, syx-2, nssp-78, srt-69, ptp-8, F59B8.1, C34B7.1, pals-32, Y47G6A.32, ins-15, Y116F11A.6, srab-12, ubc-23, mif-3, K07H8.12, sod-5, rab-37, ttr-43, F13B12.2, irk-3, tbx-11, mpk-1,
ret-1, dylt-2, F58E2.2, sqst-1, pqn-18, clec-101, nlp-18, ccdc-149, snap-1, T20D4.12, mtch-1, nssp-60, eat-17, C29F5.8, pals-33, sluh-7, npr-12, tmem-145, T23B3.2, ric-4, casy-1, nssp-15, C50C3.5, cest-25, flp-7,
tmem-189, cri-1, dao-3, F57F4.2, M6.4, C14A11.2, F09C6.12, F36G3.3, prel-1, gda-2, osm-6, F57B7.2, Y113G7B.14, T28B8.1, F31D5.2, mek-1, E02H1.1, ddx-17, H31B20.2, Y44A6D.3, srz-85, hlh-17, K03D3.2, plpp-1.1, ipla-7,
T05A7.1, gst-7, R05D3.12, W02C12.2, B0507.9, shw-1, F17H10.2, mks-5, tba-9, dohh-1, his-41, Y6E2A.4, taf-3, che-12, nhr-183, irg-2, VZK822L.2, C32D5.8, F17E9.4, F45F2.10, D1081.6, Y57E12B.4, ZK1320.13, F46C5.2, T14A8.2,
nssp-51, swm-1, ZK757.2, F35F10.13, T24F1.4, C17E4.10, Y9C12A.1, btb-16, F59F3.6, ubc-22, W05E10.2, sulp-5, tbc-18, W02D7.11, nlp-101, efhc-1, R10E12.2, twk-5, pals-39, F02D8.4, C10C5.5, Y105C5A.15, snt-1, cnc-1, syd-9,
fipr-13, srlf-10, try-14, W05H12.1, cytb-5.2, pmk-2, nlp-17, lgc-48, lron-10, faxc-2, F13H10.9, grd-3, R09B5.11, ZC239.6, Y51H4A.1, F47B8.2, F22E5.1, F40G12.5, madf-1, gst-5, C30B5.2, F32G8.3, phat-6, F47E1.2, cyp-34A9,
T04C12.1, col-106, spi-2, nspg-5, tsp-2, acs-3, nlp-53, lgc-56, eea-1, F07H5.7, znf-593, C05E11.3, E04F6.8, cal-8, pals-6, gpc-2, C31H5.5, vit-2, K03B8.8, Y106G6D.2, thn-3, F39G3.5, gap-1, che-10, B0361.4,
vps-28, sprr-1, F20D6.8, C27B7.9, nlp-13, H14E04.3, col-101, T11G6.5, tbc-16, F36F2.2, pos-1, hpo-15, kbp-1, K02E10.5, C43H6.6, C35D10.1, Y71G10AR.4, T19H5.7, ZK185.5, rab-7, T11G6.3, C07H4.1, phat-8, oac-39, pals-22,
T08G11.3, pgp-11, F55C10.5, cutl-14, unc-76, T10B10.4, F33H12.7, cpna-4, rpn-6.1, R02F2.1, skr-5, F54E4.3, K07E3.2, ddn-1, cnc-11, C45G9.14, let-522, E04F6.10, F20D6.11, twk-3, F19C7.8, cids-1, Y43F8C.11, C07A9.12, nssp-88,
frm-3, cbpl-1, srw-86, C53C7.5, csq-1, hmg-11, glb-19, nhr-44, lgc-47, twk-29, K07C11.8, gst-15, trak-1, K04C2.3, nlp-56, Y62E10A.19, timp-1, nssp-90, golg-4, ZC13.2, F59G1.4, nmy-1, C31H5.7, C30H6.12, hid-1,
M03F8.6, srv-36, ccch-3, lbp-7, F10E9.1, F57A8.1, ZK632.12, T19D7.6, tps-1, Y106G6G.2, C35C5.8, nssp-67, best-21, F47B8.3, vit-3, tbc-8, flp-9, fbxa-162, F41C3.7, C03H12.1, nssp-86, EGAP4.1, atg-2, nssp-13, acc-3,
fkh-8, F22B7.9, lgc-49, fbxa-59, smc-5, F26F12.3, atic-1, F15E6.10, B0272.4, ubc-14, C02B8.7, Y102A11A.2, ndua-5, sul-2, sel-7, glb-20, ZK632.2, cdka-1, ZK154.5, shc-2, fbxa-69, ctns-1, ZC373.2, mig-2, M176.5,
hum-2, fndc-1, stdh-1, oig-1, ceh-20, ZK688.1, row-1, pdl-1, H39E23.2, C33D9.6, pals-8, Y71F9AL.10, tbc-14, T13H5.1, C18C4.7, sipa-1, F10E7.9, fbxb-8, R01H2.7, C44F1.1, npr-21, aakg-5, pals-4, vpat-1, lips-15,
ttr-5, str-114, kin-2, str-143, unc-75, ubc-25, Y32F6B.1, daf-7, F35B12.9, Y76B12C.9, R53.5, C06A12.3, W04D12.1, K08F8.7, C35A5.3, ndc-80, ZK813.4, C08F8.6, frpr-15, frm-8, hsp-12.6, M01H9.3, copz-1, abf-3, T16G1.7,
fipr-26, cyp-33C12, grl-13, hrg-6, grl-19, ttr-8, svct-1, F21C10.11, vem-1, H14N18.2, cpg-2, T12D8.5, C02G6.2, cyp-35B2, mfsd-12, mkk-4, C25H3.10, skr-1, pgal-1, H39E23.3, Y37D8A.6, F49H12.2, C25E10.12, nhr-109, F55H2.5,
gar-1, inx-1, cest-35.1, ccdc-55, lir-3, ubl-5, pghm-1, acs-17, cyp-35B1, daf-19, rga-1, pcbd-1, dmd-6, C13E3.1, fbxa-24, lys-3, F43C9.2, cah-6, Y105C5A.17, F13C5.3, ttr-24, nsy-7, Y37H2A.11, W09C3.3, sbt-1,
aex-3, sap-140, bbs-2, snt-4, npr-25, scpl-1, rsp-1, scrm-4, C27D9.2, rrf-2, flp-25, mihp-1, lag-2, F35H8.2, acr-5, ifa-4, mcp-1, srg-56, ndx-1, sulp-2, ugt-27, F10B5.2, mff-1, zig-5, F55D10.4,
nssp-23, hpk-1, trpa-2, nhr-1, mpz-1

Structure: dopaminergic neuron
Neuron that uses dopamine (DA) as a neurotransmitter.
Identifier: WBbt:0006746
Parent terms: is a neuron
Child terms with annotated genes: CEP (779); ADE (881); PDE (642); R5A (54); R7A (52); R9A (55)
